SNU685 ENDOMETRIUM
Homo sapiens, Enrichr library Cancer Cell Line Encyclopedia

Set type: genes highly expressed in a cancer cell line relative to other lines
Resource: https://portals.broadinstitute.org/ccle/home

Genes (116):
- MEGF10 (multiple EGF like domains 10)
- OTULINL (OTU deubiquitinase with linear linkage specificity like)
- DLK1 (delta like non-canonical Notch ligand 1)
- NPTX2 (neuronal pentraxin 2)
- TSHZ2 (teashirt zinc finger homeobox 2)
- VGLL2 (vestigial like family member 2)
- DDIT3 (DNA damage inducible transcript 3)
- LRRC17 (leucine rich repeat containing 17)
- LOC100131434
- CXCL12 (C-X-C motif chemokine ligand 12)
- LINC00460 (long independently transcribed non-coding RNA 460)
- RNF7 (ring finger protein 7)
- GALNT15 (polypeptide N-acetylgalactosaminyltransferase 15)
- OGN (osteoglycin)
- FBXL21P (F-box and leucine rich repeat protein 21, pseudogene)
- SLC26A10P (solute carrier family 26 member 10, pseudogene)
- GRIA1 (glutamate ionotropic receptor AMPA type subunit 1)
- MFAP4 (microfibril associated protein 4)
- HS2ST1 (heparan sulfate 2-O-sulfotransferase 1)
- TSFM (Ts translation elongation factor, mitochondrial)
- F2RL2 (coagulation factor II thrombin receptor like 2)
- TSPAN11 (tetraspanin 11)
- PCOLCE (procollagen C-endopeptidase enhancer)
- COLEC12 (collectin subfamily member 12)
- ARHGAP36 (Rho GTPase activating protein 36)
- BPIFA3 (BPI fold containing family A member 3)
- MEG3 (maternally expressed 3)
- LOC100507221 (uncharacterized LOC100507221)
- EDIL3 (EGF like and discoidin domains 3)
- KDM5C (lysine demethylase 5C)
- CFI (complement factor I)
- ODAD2 (outer dynein arm docking complex subunit 2)
- LOC100506660
- TSPAN31 (tetraspanin 31)
- MBD6 (methyl-CpG binding domain protein 6)
- CH25H (cholesterol 25-hydroxylase)
- SYTL5 (synaptotagmin like 5)
- DNAI7 (dynein axonemal intermediate chain 7)
- ARHGEF25 (Rho guanine nucleotide exchange factor 25)
- HOXA3 (homeobox A3)
- MARCHF9
- TRIL (TLR4 interactor with leucine rich repeats)
- LRRC15 (leucine rich repeat containing 15)
- STXBP4 (syntaxin binding protein 4)
- DTX3 (deltex E3 ubiquitin ligase 3)
- CACNA2D1 (calcium voltage-gated channel auxiliary subunit alpha2delta 1)
- MMP13 (matrix metallopeptidase 13)
- FLG (filaggrin)
- TMEM119 (transmembrane protein 119)
- TCF21 (transcription factor 21)
- SHC4 (SHC adaptor protein 4)
- SOCS3 (suppressor of cytokine signaling 3)
- SMIM11 (small integral membrane protein 11)
- MXRA5 (matrix remodeling associated 5)
- GDF5 (growth differentiation factor 5)
- PRKG2 (protein kinase cGMP-dependent 2)
- DCHS1 (dachsous cadherin-related 1)
- MARS1 (methionyl-tRNA synthetase 1)
- MATN3 (matrilin 3)
- PDGFRB (platelet derived growth factor receptor beta)
- HAPLN1 (hyaluronan and proteoglycan link protein 1)
- CXCL14 (C-X-C motif chemokine ligand 14)
- EMILIN1 (elastin microfibril interfacer 1)
- CSNK1D (casein kinase 1 delta)
- PP12719
- CD248 (CD248 molecule)
- MXRA8 (matrix remodeling associated 8)
- CDK4 (cyclin dependent kinase 4)
- CLUL1 (clusterin like 1)
- DENND5B (DENN domain containing 5B)
- B3GAT3 (beta-1,3-glucuronyltransferase 3)
- GDF2 (growth differentiation factor 2)
- MMP11 (matrix metallopeptidase 11)
- C3orf80 (chromosome 3 open reading frame 80)
- ZNF503 (zinc finger protein 503)
- LAMA2 (laminin subunit alpha 2)
- ASIC1 (acid sensing ion channel subunit 1)
- METTL1 (methyltransferase 1, tRNA methylguanosine)
- MKX (mohawk homeobox)
- VCAM1 (vascular cell adhesion molecule 1)
- OMD (osteomodulin)
- BGN (biglycan)
- LINC00311 (long independently transcribed non-coding RNA 311)
- POTEKP (POTE ankyrin domain family member K, pseudogene)
- ANOS1 (anosmin 1)
- DNM3OS (DNM3 opposite strand/antisense RNA)
- CTDSP2 (CTD small phosphatase 2)
- SLC6A15 (solute carrier family 6 member 15)
- FAM13C (family with sequence similarity 13 member C)
- EEF1AKMT3 (EEF1A lysine methyltransferase 3)
- EPHA3 (EPH receptor A3)
- FRZB (frizzled related protein)
- PRR18 (proline rich 18)
- KRAS (KRas proto-oncogene, GTPase)
- FKBP7 (FKBP prolyl isomerase 7)
- TNFSF4 (TNF superfamily member 4)
- FAAP100 (FA core complex associated protein 100)
- LINC00619 (long independently transcribed non-coding RNA 619)
- HCRTR2 (hypocretin receptor 2)
- RUNX2 (RUNX family transcription factor 2)
- RASL10B (RAS like family 10 member B)
- LECT2 (leukocyte cell derived chemotaxin 2)
- OS9 (OS9 endoplasmic reticulum lectin)
- ETFRF1 (electron transfer flavoprotein regulatory factor 1)
- GABRB1 (gamma-aminobutyric acid type A receptor subunit beta1)
- ST6GAL2 (ST6 beta-galactoside alpha-2,6-sialyltransferase 2)
- DNM3 (dynamin 3)
- IL1RAPL1 (interleukin 1 receptor accessory protein like 1)
- ADAMTS16 (ADAM metallopeptidase with thrombospondin type 1 motif 16)
- PIP4K2C (phosphatidylinositol-5-phosphate 4-kinase type 2 gamma)
- LINC00102 (long independently transcribed non-coding RNA 102)
- ITGA11 (integrin subunit alpha 11)
- SMO (smoothened, frizzled class receptor)
- DCTN2 (dynactin subunit 2)
- HSPB6 (heat shock protein family B (small) member 6)
- PKD1L1-AS1 (PKD1L1 antisense RNA 1)
